# mannosyltransferase activity

Organism: Candida tropicalis MYA-3404
Source: Gene Ontology annotations
Aspect: molecular function
Evidence codes: IEA electronic annotation

Catalysis of the transfer of a mannosyl group to an acceptor molecule, typically another carbohydrate or a lipid.

Genes annotated directly: enables, IEA (15):
MNT1, PMT6, KTR4, PMT4, MNN9, PMT2, BMT3, PMT1, MIT1, PMT5, MNT2, MNT3, KTR2, CTRG_00674, CTRG_05630

Further genes annotated to more specific terms (6):
MNN2 MNN10 SMP3 DPM3 DPM2 DPM1

Identifier: GO:0000030
Parent terms: is a hexosyltransferase activity
Child terms with annotated genes: alpha-1,6-mannosyltransferase activity (1); alpha-1,2-mannosyltransferase activity (5); dolichyl-phosphate-mannose-protein mannosyltransferase activity (2); dolichyl-phosphate beta-D-mannosyltransferase activity (3)
